# abnormal self tolerance

Organism: Mus musculus
Source: Mouse Genome Informatics, Mammalian Phenotype annotations of single-gene genotypes
Further genes annotated only to more specific terms: 391

a defect in the normal lack of response to autologous (self) antigens

Genes whose perturbation gives this phenotype (3):
- Cdkn1a (cyclin dependent kinase inhibitor 1A): Cdkn1a<tm1Tyj>/Cdkn1a<tm1Tyj> PMID:10655105
- Man2a1 (mannosidase 2, alpha 1): Man2a1<tm1Jxm>/Man2a1<tm1Jxm> PMID:11158608
- Psmb11 (proteasome (prosome, macropain) subunit, beta type, 11): Psmb11<tm1(Psmb8)Khog>/Psmb11<tm1(Psmb8)Khog> PMID:23569244

Identifier: MP:0005005
Synonyms: self tolerance abnormalities
Parent terms: is a abnormal immune tolerance
Child terms with annotated genes: autoimmune response (392)
